negative regulation of immunological synapse formation
Sus scrofa, Gene Ontology annotations

Any process that stops, prevents or reduces the frequency, rate or extent of immunological synapse formation.

Identifier: GO:2000521
Synonyms: negative regulation of formation of immunological synapse
Parent terms: is a negative regulation of lymphocyte activation; is a regulation of immunological synapse formation
Regulates: negatively regulates immunological synapse formation
Aspect: biological process
Evidence codes: IEA electronic annotation

Genes annotated directly (1):
- HAVCR2 (hepatitis A virus cellular receptor 2): involved in, IEA
